Disease: germinoma
Species: Saccharomyces cerevisiae S288C
Database: Alliance of Genome Resources disease annotations
Description: A germ cell cancer that lacks histologic differentiation. It usually refers to a tumor in the brain.
Identifier: DOID:3304
Synonyms: germinomas
Parent terms: is a brain cancer; is a germ cell cancer
Child terms with annotated genes: seminoma (7)
Evidence codes: ISS sequence or structural similarity

Associated genes (1):
- PHO8 (alkaline phosphatase PHO8): implicated, ISS based on ALPP (Hsa) PMID:25860149

Further genes annotated to more specific terms (6):
- DUN1 (serine/threonine protein kinase DUN1)
- HSL7 (protein arginine N-methyltransferase)
- HEM3 (hydroxymethylbilane synthase)
- POL30 (proliferating cell nuclear antigen)
- HNT2 (bis(5'-adenosyl)-triphosphatase)
- VPS75 (Vps75p)
